# primary autosomal recessive microcephaly 31

Organism: Xenopus tropicalis
Source: Alliance of Genome Resources disease annotations
Evidence codes: IEA electronic annotation

A primary autosomal recessive microcephaly that is characterized by progressive small head circumference and poor overall postnatal growth and that has material basis in homozygous mutation in the CDK4 gene on chromosome 12q14.

Associated genes (1):
- cdk4 (cyclin-dependent kinase 4): implicated via orthology, IEA based on CDK4 (Hsa)

Identifier: DOID:0051074
Synonyms: MCPH31
Parent terms: is a autosomal recessive primary microcephaly
